# mucilage extrusion from seed coat

Organism: Arabidopsis thaliana
Source: Gene Ontology annotations
Aspect: biological process
Evidence codes: IBA biological aspect of ancestor; IGI genetic interaction; IMP mutant phenotype

The process in which seed mucilage expands through hydration and breaks the outer cell wall that encapsulates the whole seed upon imbibition. Mucilage, mainly composed of pectins, is formed during seed development and deposited into the apoplast underneath the outer wall of the seed coat.

Genes annotated directly (13):
- ARA12 (Subtilase family protein): acts upstream of or within, IMP PMID:18266922
- AT1G28240 (strawberry notch protein (DUF616)): acts upstream of or within, IMP PMID:30228108 | involved in, IBA
- AT1G74450 (BPS1-like protein (DUF793)): acts upstream of or within, IMP PMID:26485022
- AT3G50990 (Peroxidase superfamily protein): acts upstream of or within, IMP PMID:23572548 | involved in, IMP PMID:36432874; IBA
- AT4G28370 (RING/U-box superfamily protein): acts upstream of or within, IMP PMID:23482858
- EXT-like (hydroxyproline-rich glycoprotein family protein): acts upstream of or within, IMP PMID:26983994
- GAUT11 (galacturonosyltransferase 11): acts upstream of or within, IMP PMID:30228108
- IRX14 (Nucleotide-diphospho-sugar transferases superfamily protein): involved in, IMP PMID:30228108
- KNAT7 (homeobox knotted-like protein): acts upstream of or within, IMP PMID:32519347
- LUG (transcriptional corepressor LEUNIG): acts upstream of or within, IMP PMID:21362134 | involved in, IMP PMID:21362134; IMP PMID:21402796
- LUH (LEUNIG-like protein): involved in, IMP PMID:21362134; IMP PMID:21402796
- SEP3 (K-box region and MADS-box transcription factor family protein): acts upstream of or within, IMP PMID:32519347
- SPI (BEACH-DOMAIN HOMOLOG A1): acts upstream of or within, IGI with EXT-like PMID:26133670

Genes annotated directly: involved in, IBA (4):
AT2G18150 AT2G18140 AT5G66390 AT4G36430

Identifier: GO:0080001
Parent terms: is a multicellular organismal reproductive process; part of seed germination; part of seed development
